DGIdb Drug Targets 2026
Organism: Homo sapiens
Source: Harmonizome
Sets of proteins targeted by drugs by data aggregation

TF, RRM2 (TRANSFERRIN RECEPTOR-TARGETED ANTI-RRM2 SIRNA CALAA-01)
NFE2L2 (DICHLORISONE ACETATE)
NFE2L2 (MOLINATE; An azepane that has formula C9H17NOS. (Chemical Entities of Biological Interest Ontology, CHEBI_6964))
CDC42 (SECRAMINE B)
HSP90AA1 (TERCONAZOLE)
TLR7 (GSK-2245035)
KDM4A, NFE2L2 (NITRILOTRIACETIC ACID; A NTA that has formula C6H9NO6. (Chemical Entities of Biological Interest Ontology, CHEBI_44557))
TBK1 (TBK1 PROTAC 3I)
CD28, CSF2 (INTERLEUKIN-12 GENE)
EDNRA (EDONENTAN ANHYDROUS)
HMGCR (COMPOUND 2C [PMID: 2153213])
PDE3A, PDE3B (ANAGRELIDE HYDROCHLORIDE)
TNIK, MAPK9, MAPK10, MAPK8, FLT4 (COMPOUND 25C [PMID: 36649216])
TBXA2R (STA2)
GLP1R ([125I]EXENDIN-(9-39))
EGFR (TGFΑ)
GPR18 (PSB-KK1445)
SSTR4, SSTR1, SSTR3, SSTR5 (DES-AA5-[D-TRP8]SRIF)
NAAA (CCP)
GPR119 (1-PALMITOYL-LYSOPHOSPHATIDYLCHOLINE)
EGFR, TSHR, CYP2C19, CYP2D6, CYP3A4 (DEGUELIN; An isoflavanone that has formula C23H22O6. (Chemical Entities of Biological Interest Ontology, CHEBI_4357))
IDO1, STAT3 (COMPOUND 8U [PMID: 31999451])
GRK3, GRK2 (COMPOUND 101 [PMID: 21596927])
FN1 (ONFEKAFUSP ALFA)
STS, GNRHR (TRIPTORELIN)
SRC, LCK, YES1, FLT3 (MAX-40279)
DDR1 (COMPOUND 4 [PMID: 26191369])
IL1A, IL1B, HLA-DRB1 (RILONACEPT)
HMOX1, HMOX2 (STANNSOPORFIN)
CCR5 (VICRIVIROC MALEATE)
